Organism: Arabidopsis thaliana
Source: AGRIS AtRegNet

Confirmed direct targets, PMID 25533953 (1):
LAC17

Transcription factor: AT1G68920
